# negative regulation of signal transduction (GO:0009968)

Organism: Caenorhabditis elegans
Source: WormEnrichr library Coexpression Predicted GO Biological Process 2018
Set type: genes predicted for the term from their co-expression with genes already linked to it

Genes (172):
pgp-10, lin-2, acy-3, slo-1, aex-3, unc-73, ptp-3, F54D1.6, nlg-1, hlb-1, jac-1, unc-7, unc-13, lat-2, camt-1, unc-53, tni-4, ncr-1, spc-1, daf-3, unc-49, exc-7, unc-36, bar-1, gbb-1,
klc-2, ras-1, zfh-2, unc-82, daf-19, lad-2, cccp-1, C24A8.6, unc-41, pde-1, syd-1, egl-8, dyc-1, unc-44, unc-18, bug-1, egl-30, acy-1, rbf-1, vab-10, uig-1, madd-2, unc-70, egl-19, gpa-7,
rbc-1, lin-17, ace-2, tub-2, syg-1, cfi-1, unc-43, lrk-1, unc-16, lin-59, ccb-1, unc-104, cpna-5, ace-1, tax-6, nsy-1, frm-3, F21D12.3, frm-1, deb-1, ZC190.4, zag-1, olrn-1, clip-1, pde-4,
egl-15, ttx-1, shn-1, jph-1, unc-9, plc-1, kcc-2, mgl-2, kin-36, vab-3, kin-29, ist-1, rpm-1, magi-1, qui-1, saeg-1, twk-8, apa-2, atgp-1, unc-14, B0198.3, ldb-1, Y42A5A.1, hif-1, unc-68,
F10E7.9, dys-1, mlk-1, dep-1, vhp-1, cca-1, svh-5, gap-1, gid-2, ceh-18, exc-5, pry-1, jnk-1, F43B10.1, kin-2, mef-2, plx-2, unc-83, gar-3, avr-14, mca-2, lgc-50, myrf-2, pdfr-1, pat-12,
unc-103, dgk-1, gpcp-1, sad-1, nca-2, sta-2, feh-1, pac-1, sma-9, unc-2, cst-2, unc-79, soc-2, egl-44, gsa-1, zoo-1, unc-10, ckr-2, zfp-1, nhr-3, tmc-1, sem-4, hda-4, egl-2, eps-8,
tpa-1, unc-96, hlh-30, abts-3, mrp-1, che-3, myo-1, let-756, che-12, aat-5, egl-10, rrc-1, unc-80, sup-37, dlk-1, snf-11, lin-14, lgc-39, dop-5, tom-1, ptl-1, unc-64
